Organism: Rattus norvegicus
Source: miEAA, GO Annotations indirect mature

microRNAs (3):
- rno-miR-29c-3p
- rno-miR-145-5p
- rno-miR-29a-3p

microRNA set: anoikis (GO:0043276)
